muscle attachment (GO:0016203)
Mus musculus, miEAA, GO Annotations indirect mature

microRNAs (3):
mmu-miR-30e-5p mmu-miR-223-3p mmu-miR-324-3p
